Gene list: Carcinoid tumor
Species: Homo sapiens
Database: Enrichr library Rare Diseases AutoRIF Gene Lists
Set type: genes associated with a disease
Resource: https://amp.pharm.mssm.edu/geneshot/

Genes (115):
- AFP (alpha fetoprotein)
- AGA (aspartylglucosaminidase)
- ALK (ALK receptor tyrosine kinase)
- ANG (angiogenin)
- APC (APC regulator of Wnt signaling pathway)
- ASCL1 (achaete-scute family bHLH transcription factor 1)
- BAD (BCL2 associated agonist of cell death)
- BAX (BCL2 associated X, apoptosis regulator)
- BCL2 (BCL2 apoptosis regulator)
- BCR (BCR activator of RhoGEF and GTPase)
- BRAF (B-Raf proto-oncogene, serine/threonine kinase)
- CA2 (carbonic anhydrase 2)
- CASP3 (caspase 3)
- CCK (cholecystokinin)
- CCN2 (cellular communication network factor 2)
- CD34 (CD34 molecule)
- CD4 (CD4 molecule)
- CD44 (CD44 molecule (IN blood group))
- CD99 (CD99 molecule (Xg blood group))
- CDK4 (cyclin dependent kinase 4)
- CDKN1A (cyclin dependent kinase inhibitor 1A)
- CDKN1B (cyclin dependent kinase inhibitor 1B)
- CDKN2A (cyclin dependent kinase inhibitor 2A)
- CDX2 (caudal type homeobox 2)
- CEACAM5 (CEA cell adhesion molecule 5)
- CGA (glycoprotein hormones, alpha polypeptide)
- CHGA (chromogranin A)
- CRH (corticotropin releasing hormone)
- CTNNB1 (catenin beta 1)
- EGF (epidermal growth factor)
- EGFR (epidermal growth factor receptor)
- ERBB2 (erb-b2 receptor tyrosine kinase 2)
- ESD (esterase D)
- FAP (fibroblast activation protein alpha)
- FGF2 (fibroblast growth factor 2)
- FOS (Fos proto-oncogene, AP-1 transcription factor subunit)
- GAL (galanin and GMAP prepropeptide)
- GAN (gigaxonin)
- GFAP (glial fibrillary acidic protein)
- GHRH (growth hormone releasing hormone)
- GNAS (GNAS complex locus)
- GOT1 (glutamic-oxaloacetic transaminase 1)
- GRP (gastrin releasing peptide)
- HDC (histidine decarboxylase)
- HES1 (hes family bHLH transcription factor 1)
- HP (haptoglobin)
- IGF1 (insulin like growth factor 1)
- IGF1R (insulin like growth factor 1 receptor)
- IMP3 (IMP U3 small nucleolar ribonucleoprotein 3)
- ITCH (itchy E3 ubiquitin protein ligase)
- KIT (KIT proto-oncogene, receptor tyrosine kinase)
- KRAS (KRas proto-oncogene, GTPase)
- KRT20 (keratin 20)
- KY (kyphoscoliosis peptidase)
- LARS1 (leucyl-tRNA synthetase 1)
- MAL (mal, T cell differentiation protein (MAL blood group))
- MARCO (macrophage receptor with collagenous structure)
- MCC (MCC regulator of Wnt signaling pathway)
- MEN1 (menin 1)
- MGMT (O-6-methylguanine-DNA methyltransferase)
- MIB1 (MIB E3 ubiquitin protein ligase 1)
- MKI67 (marker of proliferation Ki-67)
- MSN (moesin)
- MTA1 (metastasis associated 1)
- MTOR (mechanistic target of rapamycin kinase)
- MUC2 (mucin 2, oligomeric mucus/gel-forming)
- MUC5AC (mucin 5AC, oligomeric mucus/gel-forming)
- MYC (MYC proto-oncogene, bHLH transcription factor)
- NF1 (neurofibromin 1)
- NGF (nerve growth factor)
- NKX2-1 (NK2 homeobox 1)
- NMB (neuromedin B)
- NODAL (nodal growth differentiation factor)
- NOTCH1 (notch receptor 1)
- OAT (ornithine aminotransferase)
- OTP (orthopedia homeobox)
- PAX5 (paired box 5)
- PAX8 (paired box 8)
- PCNA (proliferating cell nuclear antigen)
- PDGFRB (platelet derived growth factor receptor beta)
- PIK3CA (phosphatidylinositol-4,5-bisphosphate 3-kinase catalytic subunit alpha)
- POLE (DNA polymerase epsilon, catalytic subunit)
- POMC (proopiomelanocortin)
- POR (cytochrome p450 oxidoreductase)
- PTEN (phosphatase and tensin homolog)
- PTH (parathyroid hormone)
- PTHLH (parathyroid hormone like hormone)
- PTS (6-pyruvoyltetrahydropterin synthase)
- PYGM (glycogen phosphorylase, muscle associated)
- PYY (peptide YY)
- RB1 (RB transcriptional corepressor 1)
- REN (renin)
- RET (ret proto-oncogene)
- SLC18A1 (solute carrier family 18 member A1)
- SMAD4 (SMAD family member 4)
- SMS (spermine synthase)
- SPN (sialophorin)
- SRC (SRC proto-oncogene, non-receptor tyrosine kinase)
- SRI (sorcin)
- SST (somatostatin)
- SSTR1 (somatostatin receptor 1)
- SSTR2 (somatostatin receptor 2)
- SSTR3 (somatostatin receptor 3)
- SSTR5 (somatostatin receptor 5)
- STK11 (serine/threonine kinase 11)
- SYP (synaptophysin)
- TLE5 (TLE family member 5, transcriptional modulator)
- TNF (tumor necrosis factor)
- TP53 (tumor protein p53)
- TPH1 (tryptophan hydroxylase 1)
- TRH (thyrotropin releasing hormone)
- TTF1 (transcription termination factor 1)
- TYR (tyrosinase)
- VHL (von Hippel-Lindau tumor suppressor)
- VIP (vasoactive intestinal peptide)
